Propionibacterium freudenreichii subsp. freudenreichii: curated Gene Ontology annotations
Source: UniProt-GOA
Evidence codes: IDA direct assay; ISS sequence or structural similarity

phosphoenolpyruvate carboxykinase (diphosphate) activity (molecular function, GO:0030585)
- RM25_0213 (PPi-type phosphoenolpyruvate carboxykinase): enables, IDA PMID:26269598

cytoplasm (cellular component, GO:0005737)
- cgoX (Coproporphyrinogen III oxidase): located in, ISS

extracellular region (cellular component, GO:0005576)
- pcfA (Propionicin-F): located in, IDA PMID:15574930

defense response to Gram-positive bacterium (biological process, GO:0050830)
- pcfA: involved in, IDA PMID:15574930
